GRK5 (G protein-coupled receptor kinase 5)
Homo sapiens, KEA3, STRING library

Content: functional partners from STRING

Associated proteins (741):
COPS7A, CRH, CLMN, ACKR2, TMEM198, KIF6, NCALD, RGR, IGF1R, RXRB, LPAR4, TLR2, GNB5, GATB, PTGDR, BCL2, PDE4C, CYP4F2, GPR132, ADORA1, CLXN, FSHR, CALM3, PDE4A, GPR50,
HDAC6, SSTR5, GAST, NTRK1, CEP112, CABP1, GPR84, TXNDC8, IKBKE, NPBWR2, CIT, TNFRSF11B, VPS45, MDM2, ADRA1A, FGR, CYSLTR1, CALM1, XCL1, WDR12, ZBTB7A, OCM, AIF1L, MEPE, CHP1,
ITPKB, GPR143, EFCAB13, ADRB3, SGPL1, LRP6, XIRP2, RGS5, PSMC6, CNR1, LRP5, PLD1, C2CD4B, LRRK2, DRD5, NCK2, GNGT2, CALN1, PTGER1, PDE7A, PIK3CG, SMO, MGAT4C, SPEF2, CABP5,
WDR64, ST13, GPR27, NR3C2, HCRT, TAAR9, FZD4, CCR10, RRH, CBY3, CYP2D6, ADRA2B, EEF2, MLST8, PPP1R2, PDC, PLK3, LPAR6, TESC, TNNC2, MLC1, ADCY8, GNAT3, PPP2CA, NOX5,
DEAF1, LRRK1, HPCA, INSR, PRKD1, GNA15, EPB41L4A, GPR4, SCNN1B, P2RY10, EZR, RPS6, SSTR2, VKORC1, KIF3A, GPR139, FOLR3, GPR151, ZNF532, CIB3, NPY5R, PROKR1, GPR37, KCNE2, SDHAF4,
GPR150, DHH, KNG1, OPRD1, USP32, MYL12A, GPR17, CALB1, NFKB1, FFAR4, APLNR, TGFBR1, LPAR1, MC1R, P2RY2, TAAR5, ABI3BP, OXT, IGF2BP2, SCT, QRFPR, TMTC2, MLN, CXCL1, GNG12,
CABP7, RGS14, MC4R, KCNK16, PDE8B, FFAR3, CHRM1, FZD5, PLK2, ROCK2, NFKB2, ZHX2, FPR3, OPRK1, PROKR2, AGT, KANK1, BRS3, UBN1, MKNK1, CETN2, GPR78, OR1L8, GRK3, TNNC1,
PGAM1, MAOB, GPRC6A, NPM1, TGFBR2, SAG, GNB1, PPP1R9B, OXTR, ADRA1B, CCR9, RHBDL3, HTR2A, LPAR2, ARL3, ZKSCAN7, EDNRB, IKBKG, CUL4A, RAPGEF4, PTGER4, PLEK, PCED1A, HHEX, PPIG,
MCHR2, FPR1, GAPDH, PDE11A, MC3R, PXN, HTR1E, ACVRL1, HTR4, ZNF460, GPR33, GNG4, ITGB8, DGKB, INS, PPM1D, NMS, CFL1, AMOTL1, DCBLD1, HCAR2, NMUR1, CASR, NPY2R, WDR82,
SNCG, F2RL1, NMU, P2RY1, A1BG-AS1, ACKR5, NR2C2, GNA11, DVL2, OPN4, CHRM5, MYL6B, FOS, KSR2, GSK3B, CCL21, GPR12, PROK2, ADAMTS10, TRH, GRM5, CNR2, GPR101, RGS2, MTNR1B,
MYL3, PMCH, PGAM2, PTH1R, XCR1, CCK, PTGER2, NFKBIA, HNF4A, RTP1, TRHR, GPR22, OCM2, NCS1, TBXA2R, GPR148, HTR5A, ARF4, HSPBP1, ADCY5, GPR173, RGS7, UTS2B, IHH, NPPA,
ACE, CCR6, MAS1, SNCA, GPR63, GPR52, ARRB2, GALR1, PPP3R2, GRK6, F2R, AIF1, CCKAR, MYL12B, R3HDML, CABP4, LSP1, CETN3, DRC8, CIB2, MXRA8, CXCL2, SGPP2, KDM1B, GNG11,
NR2F1, GHSR, CCR2, TAAR8, GNRH1, PBK, BLM, CALB2, OXER1, NDRG3, TSHR, YEATS4, ITPKC, MTCL2, COPS7B, TMEM108, PPP1R9A, MCHR1, JUN, CDC123, ABI1, NMUR2, ADRA2A, NPFFR1, GCC1,
NPBWR1, GPR45, NTSR2, IQGAP2, SRGAP2C, CACUL1, HRH4, RXFP3, ESR2, NMBR, SRC, NALCN, GLIS3, GPR87, GPR3, CALML4, PTGER3, VSNL1, CREB1, IGF2BP1, WNT5A, GNB3, CARMIL1, GPR68, CCR5,
HTR2B, PRKACG, SCTR, XCL2, NFATC1, PRLHR, OR5K4, ZNF488, PGAM4, EFCAB6, CUL4B, CXCR1, HRAS, RXRG, DLG4, TGFBR3, TAAR1, CPNE7, SPATA21, AVPR2, GUCA1A, GPRASP1, CALML5, MYL7, CABP2,
UTS2R, CRLF1, GALR2, CRHR1, THNSL2, EDNRA, MYADM, LTB4R, FPR2, AKT2, ARRB1, TACR3, CHRM4, KCNQ1, TUFT1, TNF, NPFF, HTR1D, FOLR2, NPSR1, EGF, GPR39, TACR1, CHRM2, HSP90AA1,
HCRTR2, CCR4, DCAF5, ZNF687, HCK, FITM2, MYL4, GNG3, BDKRB2, MTPN, CCN2, SHH, IGF2BP3, RIC3, BDKRB1, HTR1B, P2RY11, GNA14, RNF17, FOLR1, CIB1, ADRB1, EFCAB7, KDM1A, MYL6,
ANXA1, HSD17B7, TAC3, WNT3A, GPR135, TMTC1, RTP2, CYSLTR2, ACKR3, EDN1, LPAR3, CXCR5, LYPLA1, RASGRP1, CAV1, GPR15, GPR61, GRPR, GNAQ, TRIM37, MYL10, TMEM192, GPR176, GPR37L1, ZDHHC19,
HPGDS, PTGFR, SSTR4, GNRHR, HTR1F, CALR, PAX8, SUCLG1, GNG5, FBL, HPCAL1, F2RL2, ADRA2C, ADORA2A, PRMT5, ALDH1L1, GRWD1, MIDN, ESR1, LYZL2, AKR1B15, GUCA1B, HRH3, NEDD4, MYL11,
CMKLR2, GNA13, ADCY9, CNTNAP5, NTS, TAC1, GCGR, MC2R, PLCH1, AP2A1, HSPA4, DUSP9, GPR85, PPP3R1, AEBP1, GIT2, RAPGEF5, P4HB, MALT1, ADRB2, CIB4, CXCR3, NPY1R, ANKRD55, REN,
GNG13, RIPK4, EDN2, MLNR, NMB, LRP5L, HCAR3, HTR7, CHP2, AVPR1A, MAP2K2, MYH9, APP, P2RY6, PRKACB, AGTRAP, SRRM2, RXRA, ATRN, GNG7, OPN1LW, IKBKB, PROK1, SCYL1, TP53,
GNG2, CD40LG, CXCL8, SUCLG2, CCR3, RBPMS, UNC50, CCR1, AP2A2, GPR26, RGS1, GPR161, SAA1, ZFYVE26, GPR83, HTR6, GNRH2, DDB2, MBOAT7, MC5R, PTAFR, TACR2, MYL2, KCNA5, AVP,
RAPGEF3, CASQ1, HTR1A, ARAP1, SCNN1G, DRD1, BBS2, ARF5, GIT1, C3AR1, GRM1, GRP, CX3CR1, KCNJ5, F2, KISS1R, CHRM3, HRH1, SSTR3, GNAS, TBC1D16, ACKR4, LTB4R2, GPR65, HASPIN,
QRFP, CALM2, MAPK3, GNA12, NPFFR2, EFCAB3, SLCO1B1, BAALC, PDE8A, NKTR, OPRL1, GSTM3, MYL9, C2CD4A, NOS3, SNCB, MYL5, GNB2, CHUK, DRD2, FFAR1, TAAR2, SLC16A11, C10orf88, RARRES1,
EFCAB11, GCG, GPR25, RGS4, PPFIA1, ZNF607, IRS1, OPN5, KCNIP3, CDC42, GPR119, RHO, PPM1H, GALR3, MADD, LPAR5, CPNE4, PLD2, CMKLR1, AXIN1, GNG10, NPY4R, GPR31, DACT3, DRD3,
OR5K3, CDKAL1, DRD4, ZBBX, F2RL3, KCNN3, CXCR6, HCAR1, CYP11B2, OPRM1, HDAC5, THADA, EDN3, PROX1, PTH, PEBP1, PTGIR, HSP90AB1, RGS20, SORCS3, AGTR1, CACNA1A, RXFP4, KCNIP1, CALML6,
EEF1A1, MACROH2A2, LYZL1, GNB4, NPS, GUCA1C, AKT3, RCVRN, CCNQ, PDE4D, GNAI2, CALML3, MAEA, PDE4B, CCKBR, RNASEL, KIF3B, ROCK1, TTC29, MTNR1A, GPR21, CXCR4, KANK2, GPR6, TCF7L2,
GNGT1, MSN, CXCL12, MYL1, DLGAP2, NEDD4L, KCNMA1, IL4I1, ARR3, GPR62, ADORA2B, TBK1, CXCR2, HAND2, CCR7, TAAR6, CCRL2, TLR4, OPN1SW, CKAP4, AGTR2, PRKACA, ADRA1D, AP3D1, SSTR1,
HTR2C, GPR19, PLCXD3, AVPR1B, SCGN, HRH2, KCNJ3, PVALB, GPS1, RELB, CCR8, MAOA, HPCAL4, GPR142, GSTM5, PPP2R2C, HCRTR1, KISS1, GPR155, EFCAB9, GRK2, GNG8, NTSR1, MAP2K1, FFAR2,
KCNIP2, NUCLEOLIN, AKT1, GPR88, ADCY6, NEK4, UTS2, GJA5, CETN1, RGS3, OPN3, TMEM163, KCNIP4, CD82, MKNK2, ADORA3
